# LINC02571

Organism: Homo sapiens
Source: Enrichr library lncHUB lncRNA Co-Expression
Set type: genes whose expression correlates most with the named gene across public RNA-seq samples
Resource: https://amp.pharm.mssm.edu/lnchub/

Genes (100):
ANKRD30A CDYL2 DUX4 SLC35D4 PBX1 ZNF860 KIAA0040 ZNF75A MIPOL1 ZNF552 WDR5B PIGM FSIP1 MYO6 ASH1L CCNG2 STH GGPS1 CRNKL1 MRTFB CT62 DENND1B ZNF217 POTEC KIAA0319L
TRPS1 ERBB4 GATA3 AFTPH DCAF10 HID1 IRX5 AFF3 CREB3L4 GOLGB1 NBPF6 ZNF587B MIA3 SMIM14 NBPF4 PLEKHF2 ZNF814 ZNF239 HCAR1 DOP1B GREB1L XBP1 MYO5C LMX1B SPOPL
ARHGEF38 TTC6 SPICE1 RABEP1 PLA2G12A TTC39A ZNF43 TMEM254 SLC2A10 RCOR3 TSPAN13 ARFGEF3 ZBTB42 KCTD3 TMEM25 PDXDC1 THUMPD1 LRBA RUNDC1 SIDT1 ZNF396 PRLR ERGIC1 ZFP62 RASEF
ATOSA ZNF24 GFRA1 ZNF587 CERS6 ZBTB41 SUCO FOXA1 TC2N SEC16A PHOSPHO2 PATJ MLPH REPS2 EVL CCDC125 AR POTED ESR1 NEK10 SCYL3 TBC1D9 TPD52 ZNF33A H2BC21
